# phosphoric ester hydrolase activity

Organism: Macaca mulatta
Source: Gene Ontology annotations
Aspect: molecular function
Further genes annotated only to more specific terms: 362
Evidence codes: IEA electronic annotation

Catalysis of the reaction: RPO-R' + H2O = RPOOH + R'H. This reaction is the hydrolysis of any phosphoric ester bond, any ester formed from orthophosphoric acid, O=P(OH)3.

Genes annotated directly: enables, IEA (4):
- A0A5F8ATV9
- FBP1 (fructose-bisphosphatase 1)
- FBP2 (fructose-bisphosphatase 2)
- SMPD3 (sphingomyelin phosphodiesterase 3)

Identifier: GO:0042578
Parent terms: is a hydrolase activity, acting on ester bonds
Child terms with annotated genes: phosphoric diester hydrolase activity (86); phosphatase activity (279); triphosphoric monoester hydrolase activity (1); diphosphoric monoester hydrolase activity (1); phosphoric triester hydrolase activity (1)
